# Infection By Trichuris Trichiura

Organism: Homo sapiens
Source: Harmonizome dataset DisGeNET Gene-Disease Associations
Set type: disease
Association: gene-disease associations curated from genetic association studies
Measurement: genetic association by data aggregation from genome-wide association and other genetic association studies

Genes (16):
- SMC4 (structural maintenance of chromosomes 4)
- ACACA (acetyl-CoA carboxylase alpha)
- AIMP1 (aminoacyl tRNA synthetase complex interacting multifunctional protein 1)
- IL22 (interleukin 22)
- TUFM (Tu translation elongation factor, mitochondrial)
- MT-CO1 (mitochondrially encoded cytochrome c oxidase I)
- HLA-DQA1 (major histocompatibility complex, class II, DQ alpha 1)
- IL10 (interleukin 10)
- IL13 (interleukin 13)
- IFNLR1 (interferon lambda receptor 1)
- HLA-C (major histocompatibility complex, class I, C)
- LRRC26 (leucine rich repeat containing 26)
- MPO (myeloperoxidase)
- PRDX2 (peroxiredoxin 2)
- IFNG (interferon gamma)
- GPR3 (G protein-coupled receptor 3)

Link: https://www.disgenet.org/browser/0/1/0/C0040954
